Gene set: muscle cell fate determination (GO:0007521)
Species: Danio rerio
Database: FishEnrichr library GO Biological Process GeneRIF Predicted zscore
Set type: genes predicted for the term from their co-expression with genes already linked to it

Genes (94):
actn2b, ajuba, akt2, alcamb, amotl2a, aqp8a.1, arf1, bmp10, cad, cav1, cdh2, cdh5, cemip2, cers2b, col18a1a, ctnna1, dlc, dld, dtnba, dusp6, efemp2a, efnb2b, ehd1b, eng, epha4a,
ephb4a, ephb4b, ewsr1a, fbn3, fermt2, fgf3, fgfr1a, flt1, fn1a, foxc1a, frem1b, fzd7a, gas6, gata5, gata6, gli2b, gpc4, greb1, heg1, hmcn2, hspb7, igf2b, igf2bp1, inppl1a, itga5,
jam3b, kdm6ba, kdr, kdrl, krt8, lama1, lamb1a, mcamb, mical2a, mmp15b, msna, myh10, myo18ab, myo1cb, notch1b, nppa, nucleolin, pard6gb, plod1a, plxnb2a.1, prdm5, prpf8, rhoua, rock2a, ror2,
sec31a, slc16a1b, smad1, smarca4a, smo, sulf1, tbx20, tnnt2a, tpm4a, trpv4, unc45b, utp25, vangl2, vclb, wls, wnt5b, yap1, ybx1, zeb1b
